tRNA processing
Candida albicans SC5314, Gene Ontology annotations

The process in which a pre-tRNA molecule is converted to a mature tRNA, ready for addition of an aminoacyl group.

Identifier: GO:0008033
Synonyms: tRNA maturation
Parent terms: is a RNA processing; is a tRNA metabolic process
Child terms with annotated genes: tRNA splicing, via endonucleolytic cleavage and ligation (8); tRNA modification (50); tRNA 3'-end processing (4); mitochondrial tRNA processing (6); tRNA 5'-end processing (5)
Aspect: biological process
Evidence codes: IBA biological aspect of ancestor; IEA electronic annotation

Genes annotated directly (2):
- CAALFM_C112480WA (uncharacterized protein): acts upstream of or within, IEA | involved in, IBA
- TRM1 (tRNA (guanine26-N2)-dimethyltransferase): acts upstream of or within, IEA | involved in, IBA

Genes annotated directly: acts upstream of or within, IEA (11):
CAALFM_C109390WA, CAALFM_C114330WA, CAALFM_C202420CA, CAALFM_C209500WA, CAALFM_C300420WA, CAALFM_C401500WA, CAALFM_C602290CA, CAALFM_C604510CA, CAALFM_CR00670CA, DUS4, MTO1

Genes annotated directly: involved in, IBA (8):
RPP1 CAALFM_C400740WA SNM1 THG1 SEN2 CAALFM_CR03200CA RPR2 POP3

Further genes annotated to more specific terms (53):
- ABP140 (Abp140p)
- BUD32
- CAALFM_C101150CA (tRNA methyltransferase)
- CAALFM_C104530CA (tRNA (uracil) methyltransferase)
- CAALFM_C108140WA (uncharacterized protein)
- CAALFM_C111160CA (ubiquitin-related modifier)
- CAALFM_C112570CA (Elongator subunit)
- CAALFM_C200820WA (uncharacterized protein)
- CAALFM_C201510CA (tRNA(adenine34) deaminase)
- CAALFM_C205670CA (tRNA splicing endonuclease subunit)
- CAALFM_C206480WA (tRNA (guanine(9)-N(1))-methyltransferase)
- CAALFM_C209960WA (thiosulfate sulfurtransferase)
- CAALFM_C210820CA (tRNA methylation protein)
- CAALFM_C302840WA (RNA-binding protein)
- CAALFM_C303840CA (cleavage polyadenylation factor subunit)
- CAALFM_C305800WA (tRNA splicing endonuclease subunit)
- CAALFM_C307400WA (tRNA methyltransferase)
- CAALFM_C400810CA (putative N(6)-L-threonylcarbamoyladenine synthase)
- CAALFM_C400880WA (tRNA adenylyltransferase)
- CAALFM_C403140CA (Elongator subunit)
- CAALFM_C403730CA (tRNA (guanine) methyltransferase)
- CAALFM_C403830WA (tRNA (guanosine(18)-2'-O)-methyltransferase)
- CAALFM_C404810CA (tRNA (guanine46-N7)-methyltransferase)
- CAALFM_C406290WA (chromatin DNA-binding EKC/KEOPS complex subunit)
- CAALFM_C500620WA (uncharacterized protein)
- CAALFM_C501610WA (pseudouridine synthase)
- CAALFM_C602350CA (pseudouridine synthase)
- CAALFM_C604530CA (uncharacterized protein)
- CAALFM_C700130WA (tRNA-specific adenosine deaminase)
- CAALFM_C702340CA (uncharacterized protein)
- CAALFM_C703990CA (putative tRNA acetyltransferase)
- CAALFM_CR03160WA (tRNA methyltransferase)
- CAALFM_CR04240CA (ribosome biosynthesis protein)
- CAALFM_CR04300WA (tRNA (cytosine-5-)-methyltransferase)
- CAALFM_CR08940WA (tRNA 1-methyladenosine methyltransferase subunit)
- ELP3 (Elongator subunit)
- FMT1 (methionyl-tRNA formyltransferase)
- HMA1
- KTI12 (Kti12p)
- LHP1 (Lhp1p)
- LIG1 (tRNA ligase)
- NCS2 (Ncs2p)
- POP4 (RNase P/RNase MRP complex subunit)
- PUS4 (pseudouridine synthase)
- RIT1 (tRNA A64-2'-O-ribosylphosphate transferase)
- RPC11 (DNA-directed RNA polymerase III core subunit)
- SEN15 (Sen15p)
- SMM1 (Smm1p)
- SPL1 (Spl1p)
- TPT1 (tRNA 2'-phosphotransferase)
- TRM12 (Trm12p)
- TRM9 (tRNA (carboxymethyluridine(34)-5-O)-methyltransferase)
- UBA4 (Uba4p)
